Organism: Xenopus tropicalis
Source: Alliance of Genome Resources disease annotations
Evidence codes: IEA electronic annotation

Associated genes (6):
- eif2s3 (eukaryotic translation initiation factor 2 subunit gamma): implicated via orthology, IEA based on GCD11 (Sce)
- hesx1 (HESX homeobox 1): implicated via orthology, IEA based on Hesx1 (Mmu)
- lhx3 (LIM homeobox 3): implicated via orthology, IEA based on Lhx3 (Mmu)
- mthfr (methylenetetrahydrofolate reductase (NAD(P)H)): implicated via orthology, IEA based on MTHFR (Hsa)
- prop1 (PROP paired-like homeobox 1): implicated via orthology, IEA based on PROP1 (Hsa), Prop1 (Mmu)
- smpd3 (sphingomyelin phosphodiesterase 3): implicated via orthology, IEA based on Smpd3 (Mmu)

Further genes annotated to more specific terms (18):
- sox1 (SRY-box 1)
- btk (Bruton tyrosine kinase)
- ghr (growth hormone receptor)
- ghsr (growth hormone secretagogue receptor)
- pou1f1 (POU class 1 homeobox 1)
- igfals (insulin like growth factor binding protein acid labile subunit)
- spag17 (sperm associated antigen 17)
- rnpc3 (RNA binding region (RNP1, RRM) containing 3)
- tg (thyroglobulin)
- nsmce3 (NSE3 homolog, SMC5-SMC6 complex component)
- gh2 (growth hormone 2)
- cyfip1 (cytoplasmic FMR1 interacting protein 1)
- sox3 (SRY-box 3)
- robo1 (roundabout guidance receptor 1)
- otx2 (orthodenticle homeobox 2)
- gli2 (GLI family zinc finger 2)
- hid1 (HID1 domain containing)
- lhx4 (LIM homeobox 4)

Disease: hypopituitarism
A pituitary gland disease characterized by the decreased secretion of one or more of the eight hormones normally produced by the pituitary gland.
Identifier: DOID:9406
Synonyms: adenohypophyseal hyposecretion; anterior pituitary hyposecretion syndrome; pituitary hormone deficiency; pituitary hypofunction; pituitary insufficiency
Parent terms: is a pituitary gland disease
Child terms with annotated genes: isolated growth hormone deficiency (9); developmental and epileptic encephalopathy 105 (1); Culler-Jones syndrome (1); holoprosencephaly 9 (1); Schaaf-Yang syndrome (2); combined pituitary hormone deficiency (9)
